Organism: Homo sapiens
Source: DisGeNET, all sources
Class: Disease or Syndrome

Score 0.3 or more (7):
ABCD1 IFNG SOD2 HMOX1 PEX1 PEX13 PEX26

Score 0.1 to 0.3 (4):
- ABCD2 (ATP binding cassette subfamily D member 2)
- CYP2E1 (cytochrome P450 family 2 subfamily E member 1)
- TNF (tumor necrosis factor)
- ABCB6 (ATP binding cassette subfamily B member 6 (LAN blood group))

Score below 0.1, mostly text-mined (283):
TLR4, CD14, ABCD3, ABCG2, PNPLA3, AMN, IL10, SLC27A2, ACSBG1, IL1B, IL6, NFE2L2, TGFB1, TM6SF2, HAMP, ABCA4, ACTB, ALDH2, AKR1B1P2, BCL2, GABPA, GPT, HFE, MOG, STAT3,
AKR1A1, SIRT1, ELOVL1, MIR122, ADH1C, ANXA2, APRT, CD34, COX8A, CTNNB1, ELANE, GLB1, GSTM1, GSTP1, HMGB1, HSD17B4, IGF1, IL1A, LBP, MFAP1, POMC, PPARA, PRKAA1, ABCD4, SPP1,
ST14, ST8SIA4, NR1H4, BCAP31, IL22, IL33, SLCO6A1, GSTK1, MIR34A, POTEF, CCR2, NAT2, ABR, ACAA1, ADH1B, ADH5, AFM, AKT1, ALB, AKR1B1, ALOX15, ERGIC1, FAS, AQP2, ARRB2,
ATF4, AVP, BAX, BCHE, C5, C5AR1, CASP1, CASP3, CASP8, CBS, CD1A, CD1B, CD1C, CD1D, CD19, CD44, CES1, CFTR, CHI3L1, CHIT1, ERCC8, CLTC, ABCC2, CNR1, CRK,
MAPK14, CSH1, CSH2, NCAN, CYP2B6, CYP21A2, DLAT, DMPK, DMRT1, DNASE1, ATN1, FBL, FOXO3, MTOR, NR5A1, FUT1, G6PD, MSTN, GGT1, GJB1, GLUL, GSK3B, GSTA1, GSTT1, GTF2H1,
HADHB, HADH, HIF1A, HLA-DRB1, HSD11B1, HSPA5, HSPA9, HSPD1, HSPG2, IFNB1, IGH, IL1RN, IL4, IL12B, IL17A, IRF3, KDR, KRT18, L1CAM, LAMP1, LAMP2, LRP6, MAG, MBP, MYD88,
GADD45B, SLC11A2, NTF3, NVL, SERPINE1, PCNA, PDE4A, PEX6, PHYH, PIK3CA, PIK3CB, PIK3CD, PIK3CG, PMP22, POU5F1, PPARD, PPARG, PPID, PRKAA2, PRKAB1, MAPK1, MAPK3, MAPK8, PRSS1, RASGRF2,
RHEB, BRD2, ROS1, S100A4, S100A10, CCL2, CCL22, SRSF4, SGCA, SLC4A1, SLC6A8, SNCA, SPINK1, ST2, STIM1, TAC1, TCF4, TCF7L2, TFRC, TJP1, TLR2, TLR3, TPO, TTR, UBE2I,
UCHL1, UCP2, VDR, VLDLR, TRPV1, XBP1, AIMP2, CYP4F2, ABCB11, BECN1, MBTPS1, SQSTM1, EIF2B2, ENDOU, WASF1, NOL3, SOCS3, PCSK7, GRAP2, EIF2AK3, CHST3, CLOCK, ZEB2, NR1I3, AKT3,
PPIF, NAMPT, PLIN3, ACAA2, ATG7, AHSA1, KHDRBS1, SLC27A5, GTF2A1L, STON1, TREX1, SCAP, LPIN1, NUP62, RNF19A, CHMP2B, POLDIP2, RNU1-1, HPGDS, IGHV3OR16-7, IGHV3-69-1, SNX10, IL19, SLC40A1, NOX4,
DCTN4, PIPOX, SIRT6, UGT1A1, PIWIL2, SPHK2, DEPTOR, MBOAT7, GRHL2, TET1, ACSBG2, DGAT2, GGTLC1, IL17F, EXOSC6, RBM45, PCSK9, STON1-GTF2A1L, HSD17B13, MIR155, MIR200A, MIR212, POU5F1P3, POU5F1P4, GGTLC5P,
GGTLC3, GGT2P, GGTLC4P, PBC2, LOC102723407, LOC102724197, LOC102724560, LOC102724971

Disease: Adrenoleukodystrophy
UMLS: C0162309
